GO term: microtubule associated complex
Species: Xenopus tropicalis
Database: Gene Ontology annotations
Description: Any multimeric complex connected to a microtubule.
Identifier: GO:0005875
Parent terms: is a protein-containing complex; part of microtubule cytoskeleton
Child terms with annotated genes: dynactin complex (7); kinesin complex (25); katanin complex (1); dynein complex (42); chromosome passenger complex (7); HAUS complex (8)
Aspect: cellular component
Evidence codes: IBA biological aspect of ancestor; IEA electronic annotation

Genes annotated directly (3):
- dynll1 (dynein light chain LC8-type 1): part of, IEA
- dynll2 (dynein light chain LC8-type 2): part of, IEA
- pafah1b1 (platelet activating factor acetylhydrolase 1b regulatory subunit 1): part of, IEA

Genes annotated directly: part of, IBA (10):
kif21b, map1b, map1s, kif27, dctn1, kif7, kif21a, map1a, kif4a, LOC100494653

Further genes annotated to more specific terms (88):
aurka, birc5, LOC100490836, dnah11, dnai2, dnah14, LOC100497128, dynlrb1, kif3b, dnai1, aurkb, haus2, dnah9, cdca9, LOC116407776, dynlt1, haus6, drc2, haus3, dnah5, LOC100488102, dynlt2b, haus4, dctn5, LOC100497531,
dnah6, LOC100498184, dctn3, haus5, kif6, kif3c, LOC100488188, XB5953084, LOC100497007, LOC100488859, cdca8, dctn6, borcs5, nde1, dync2i1, kif20a, dnah1, dynlt4, kif23, dnah2, kifap3, dync2h1, dync1li2, dync1li1, actr10,
LOC116407755, dnhd1, dnai3, dctn2, dync2i2, dnah12, haus7, ndel1, dync2li1, haus1, kif9, dnai4, katnb1, dnaaf19, klc4, LOC108648901, kif22, dynlt5, dnah3, klc1, dnal4, dync1i2, birc5l, actr1a, kifc2,
incenp, kif13b, drc1, dync1i1, dnah10, LOC100490346, dnah7, dynlrb2, LOC108648793, kif28, kif13a, kif3a, dctn4
